Compound: zafirlukast
Species: Homo sapiens
Database: DSigDB
Evidence: approved drug, PubChem bioassay activity

Targets (37):
- ADORA3 (adenosine A3 receptor): IC50 1.363 uM
- AHR (aryl hydrocarbon receptor): AhR Potency (uM) 22.3838 uM; Potency 26.6032 uM
- AR (androgen receptor): Potency 23.9145 uM
- BAZ2B (bromodomain adjacent to zinc finger domain 2B): Potency 50.1187 uM
- BCL2L1 (BCL2 like 1)
- CACNA1B (calcium voltage-gated channel subunit alpha1 B)
- CACNA1H (calcium voltage-gated channel subunit alpha1 H)
- CYP1A2 (cytochrome P450 family 1 subfamily A member 2)
- CYP2C19 (cytochrome P450 family 2 subfamily C member 19)
- CYP2C9 (cytochrome P450 family 2 subfamily C member 9): IC50 2.2575 uM
- CYP2D6 (cytochrome P450 family 2 subfamily D member 6 (gene/pseudogene))
- CYSLTR1 (cysteinyl leukotriene receptor 1): IC50 0.00173 uM
- EGFR (epidermal growth factor receptor): IC50 5.751 uM
- EIF4H (eukaryotic translation initiation factor 4H)
- GFER (growth factor, augmenter of liver regeneration)
- GMNN (geminin DNA replication inhibitor): Potency 21.136 uM
- KAT2A (lysine acetyltransferase 2A): Potency 7.0795 uM; Potency 22.3872 uM
- KCNQ1 (potassium voltage-gated channel subfamily Q member 1)
- MAPK1 (mitogen-activated protein kinase 1): IC50 0.538 uM; Potency 28.1838 uM
- MAPK14 (mitogen-activated protein kinase 14): IC50 0.353 uM
- MAPK3 (mitogen-activated protein kinase 3): IC50 4.376 uM
- NFE2L2 (NFE2 like bZIP transcription factor 2): Potency 29.847 uM; Ratio Potency (uM) 29.847 uM
- NOD1 (nucleotide binding oligomerization domain containing 1)
- NR3C1 (nuclear receptor subfamily 3 group C member 1): Potency 11.9856 uM
- NRP2 (neuropilin 2)
- POLB (DNA polymerase beta): Potency 56.2341 uM
- PPARG (peroxisome proliferator activated receptor gamma): Potency 0.1693 uM; Ratio Potency (uM) 0.197391 uM
- PPP1CA (protein phosphatase 1 catalytic subunit alpha)
- SAE1 (SUMO1 activating enzyme subunit 1)
- SLC22A2 (solute carrier family 22 member 2): IC50 9.7 uM
- SLC47A1 (solute carrier family 47 member 1): IC50 1.3 uM
- SLC47A2 (solute carrier family 47 member 2): IC50 7.6 uM
- TBXAS1 (thromboxane A synthase 1): IC50 3.81 uM
- UBA2 (ubiquitin like modifier activating enzyme 2)
- UBE2I (ubiquitin conjugating enzyme E2 I)
- USP1 (ubiquitin specific peptidase 1): Potency 35.4813 uM
- VDR (vitamin D receptor): Potency 50.1187 uM
